phosphoenolpyruvate carboxykinase activity
Caenorhabditis elegans, Gene Ontology annotations

Catalysis of the reaction: phosphate + oxaloacetate = phosphoenolpyruvate + CO2 + other reaction products.

Identifier: GO:0004611
Parent terms: is a carboxy-lyase activity
Child terms with annotated genes: phosphoenolpyruvate carboxykinase (GTP) activity (3)
Aspect: molecular function
Evidence codes: IEA electronic annotation

Genes annotated directly (3):
- pck-1 (Phosphoenolpyruvate carboxykinase): enables, IEA
- pck-2 (Phosphoenolpyruvate carboxykinase): enables, IEA
- pck-3 (phosphoenolpyruvate carboxykinase (GTP)): enables, IEA
